# positive regulation of miRNA transcription

Organism: Homo sapiens
Source: Harmonizome dataset GO Biological Process Annotations 2023
Set type: biological process
Association: gene-biological process associations from curated gene annotations
Measurement: association by literature curation

Any process that activates or increases the frequency, rate or extent of pri-miRNA transcription from RNA polymerase II promoter. (Gene Ontology, GO_1902895)

Genes (44):
- WT1 (WT1 transcription factor)
- PRL (prolactin)
- PDGFB (platelet derived growth factor subunit B)
- SMARCA4 (SWI/SNF related BAF chromatin remodeling complex subunit ATPase 4)
- GATA2 (GATA binding protein 2)
- TP53 (tumor protein p53)
- STAT3 (signal transducer and activator of transcription 3)
- MYB (MYB proto-oncogene, transcription factor)
- SPI1 (Spi-1 proto-oncogene)
- AKR1B1 (aldo-keto reductase family 1 member B)
- GATA3 (GATA binding protein 3)
- FOXO3 (forkhead box O3)
- RELA (RELA proto-oncogene, NF-kB subunit)
- KLF5 (KLF transcription factor 5)
- ETS1 (ETS proto-oncogene 1, transcription factor)
- KLF4 (KLF transcription factor 4)
- MRTFB (myocardin related transcription factor B)
- HIF1A (hypoxia inducible factor 1 subunit alpha)
- FOXA1 (forkhead box A1)
- FGF2 (fibroblast growth factor 2)
- FOS (Fos proto-oncogene, AP-1 transcription factor subunit)
- IL10 (interleukin 10)
- APLN (apelin)
- FOSL1 (FOS like 1, AP-1 transcription factor subunit)
- TNF (tumor necrosis factor)
- TEAD1 (TEA domain transcription factor 1)
- SMAD3 (SMAD family member 3)
- ATOH8 (atonal bHLH transcription factor 8)
- MYCN (MYCN proto-oncogene, bHLH transcription factor)
- TGFB2 (transforming growth factor beta 2)
- SREBF1 (sterol regulatory element binding transcription factor 1)
- NR3C1 (nuclear receptor subfamily 3 group C member 1)
- TGFB1 (transforming growth factor beta 1)
- POU2F1 (POU class 2 homeobox 1)
- NGFR (nerve growth factor receptor)
- GNL3 (G protein nucleolar 3)
- SRF (serum response factor)
- MYC (MYC proto-oncogene, bHLH transcription factor)
- EGFR (epidermal growth factor receptor)
- PPARG (peroxisome proliferator activated receptor gamma)
- TERT (telomerase reverse transcriptase)
- MRTFA (myocardin related transcription factor A)
- JUN (Jun proto-oncogene, AP-1 transcription factor subunit)
- EGR1 (early growth response 1)

Link: http://amigo.geneontology.org/amigo/term/GO_1902895
